CD 1530
Homo sapiens, Probes & Drugs

Targets (6):
- FFP: biochemical pActivity 4.35
- KMT2A (lysine methyltransferase 2A): biochemical pActivity 5.35
- MEN1 (menin 1): biochemical pActivity 5.35
- RECQL (RecQ like helicase): biochemical pActivity 4.35
- RORC (RAR related orphan receptor C): biochemical pActivity 4.78
- THRB (thyroid hormone receptor beta): biochemical pActivity 4.12
